# receptor regulator activity

Organism: Mus musculus
Source: miEAA, miRPathDB GO Molecular function mature

microRNAs (5):
- mmu-miR-133a-3p
- mmu-miR-675-3p
- mmu-miR-133b-3p
- mmu-miR-3112-5p
- mmu-miR-27a-5p
